Organism: Rattus norvegicus
Source: Alliance of Genome Resources disease annotations
Evidence codes: IEA electronic annotation

Associated genes (1):
- Dnaaf5 (dynein, axonemal, assembly factor 5): implicated via orthology, IEA based on DNAAF5 (Hsa), Dnaaf5 (Dme), Dnaaf5 (Mmu)

Disease: primary ciliary dyskinesia 18
A primary ciliary dyskinesia that is characterized by autosomal recessive inheritance with outer and inner dynein arm defect, early infantile onset of recurrent sinopulmonary infections, male infertility, and variable occurence of situs inversus and has material basis in homozygous mutation in the HEATR2 gene on chromosome 7p22.
Identifier: DOID:0110604
Synonyms: CILD18; DNAAF5-RELATED CONDITION; primary ciliary dyskinesia 18 with or without situs inversus
Parent terms: is a primary ciliary dyskinesia
